Organism: Mus musculus
Source: Gene Ontology annotations
Aspect: biological process
Evidence codes: IBA biological aspect of ancestor; IDA direct assay; IEA electronic annotation; IMP mutant phenotype; ISO sequence orthology; ISS sequence or structural similarity

Genes annotated directly (17):
- Akt1s1 (AKT1 substrate 1): involved in, IEA
- Bcar1 (breast cancer anti-estrogen resistance 1): involved in, ISS; ISO
- Bex1 (brain expressed X-linked 1): acts upstream of or within, ISO
- Casp3 (caspase 3): acts upstream of or within, ISO PMID:23954828
- Cd2ap (CD2-associated protein): acts upstream of or within, IMP PMID:27076424
- Ddit4 (DNA-damage-inducible transcript 4): involved in, ISS; ISO
- Hap1 (huntingtin-associated protein 1): involved in, IMP PMID:24355921; IBA
- Lmtk2 (lemur tyrosine kinase 2): acts upstream of or within, ISO PMID:15005709
- Ndn (necdin, MAGE family member): acts upstream of or within, IMP (occurs in neuron; occurs in dorsal root ganglion) PMID:16049186
- Ngf (nerve growth factor): involved in, IDA PMID:19036963
- Ntrk1 (neurotrophic tyrosine kinase, receptor, type 1): involved in, ISS; IEA; ISO
- Ptpn11 (protein tyrosine phosphatase, non-receptor type 11): acts upstream of or within, IMP PMID:12482708
- Raf1 (Raf1 proto-oncogene, serine/threonine kinase): acts upstream of or within, IMP (occurs in neuron; occurs in dorsal root ganglion) PMID:9852579
- Sort1 (sortilin 1): involved in, ISO
- Sos1 (SOS Ras/Rac guanine nucleotide exchange factor 1): involved in, ISO; IEA
- Src (src proto-oncogene, non-receptor tyrosine kinase): involved in, ISO
- Zfyve27 (zinc finger, FYVE domain containing 27): involved in, ISS; IBA; ISO

GO term: neurotrophin TRK receptor signaling pathway
The series of molecular signals initiated by neurotrophin binding to its receptor on the surface of a target cell where the receptor possesses tyrosine kinase activity, and ending with the regulation of a downstream cellular process, e.g. transcription.
Identifier: GO:0048011
Synonyms: tropomyosin-receptor-kinase signaling
Parent terms: is a cell surface receptor protein tyrosine kinase signaling pathway; is a neurotrophin signaling pathway
